Organism: Homo sapiens
Source: Enrichr library Jensen TISSUES (part 2 of 2)
Set type: genes or proteins expressed in a tissue or cell type
Resource: http://tissues.jensenlab.org/

Genes, continued:
MRPL40, MRPL41, MRPL45, MRPL47, MRPL48, MRPL50, MRPL52, MRPL53, MRPL57, MRPL9, MRPS10, MRPS11, MRPS15, MRPS18A, MRPS18B, MRPS23, MRPS25, MRPS26, MRPS27, MRPS33, MRPS34, MRPS35, MRPS5, MRTFB, MSANTD3-TMEFF1,
MSH5, MSL1, MSMO1, MSN, MSRB1, MSRB2, MT-ND6, MT1M, MT3, MT4, MTA1, MTARC1, MTARC2, MTCH1, MTCH2, MTDH, MTHFD1, MTHFS, MTIF3, MTMR14, MTMR4, MTMR6, MTMR9, MTOR, MTPN,
MTREX, MTRFR, MTSS1, MTSS2, MTURN, MTUS1, MTX1, MUC19, MUC3A, MUM1, MUS81, MUTYH, MVP, MXI1, MXRA7, MXRA8, MYBL2, MYBPC1, MYC, MYCBP2, MYCBPAP, MYDGF, MYG1, MYH10, MYH14,
MYH7B, MYH9, MYL10, MYL12A, MYL12B, MYL6, MYL6B, MYLK, MYO10, MYO18A, MYO18B, MYO1D, MYO1F, MYO7B, MYO9A, MYO9B, MYRF, MYT1, MYT1L, MZB1, N4BP2L2, NAA10, NAA20, NAA50, NAA60,
NAAA, NAALADL2, NACAD, NACC1, NACC2, NAE1, NAGK, NAGPA, NANS, NAP1L1, NAP1L2, NAP1L3, NAP1L4, NAPA, NAPRT, NARF, NARS1, NASP, NAT10, NAT16, NAT9, NAV3, NAXD, NBEA, NBEAL1,
NBL1, NBR1, NCALD, NCAM1, NCAN, NCAPD3, NCAPG2, NCBP2, NCDN, NCF2, NCK2, NCKAP1, NCKAP1L, NCKIPSD, NCLN, NCOA1, NCOA4, NCOA7, NCOR2, NCSTN, NDE1, NDEL1, NDFIP1, NDN, NDRG1,
NDRG2, NDRG3, NDRG4, NDST1, NDUFA1, NDUFA10, NDUFA11, NDUFA12, NDUFA13, NDUFA2, NDUFA5, NDUFA6, NDUFA7, NDUFA8, NDUFA9, NDUFAB1, NDUFAF3, NDUFAF5, NDUFB1, NDUFB10, NDUFB11, NDUFB2, NDUFB3, NDUFB4, NDUFB5,
NDUFB6, NDUFB7, NDUFB8, NDUFB9, NDUFC1, NDUFC2, NDUFS1, NDUFS2, NDUFS3, NDUFS4, NDUFS5, NDUFS6, NDUFS7, NDUFS8, NDUFV1, NDUFV2, NEBL, NECAB1, NECAB3, NECAP1, NECTIN2, NEDD1, NEDD4L, NEDD8, NEFH,
NEFM, NEIL1, NEK7, NELFB, NELL2, NES, NET1, NEU1, NEUROD6, NFAM1, NFASC, NFATC4, NFE2L1, NFE2L2, NFIB, NFIC, NFKBIA, NFU1, NFYB, NGLY1, NGRN, NHERF1, NHP2, NIBAN2, NIFK,
NIN, NINL, NIPA2, NIPAL1, NIPSNAP1, NIPSNAP2, NISCH, NIT1, NKAIN4, NKAP, NKIRAS2, NKTR, NLGN1, NLGN4X, NLK, NLRP1, NLRX1, NMB, NME1-NME2, NME4, NME7, NMNAT2, NNAT, NOAZFP, NOB1,
NOL11, NOL12, NOL3, NOL4L, NOL6, NOL7, NOL9, NOLC1, NOM1, NOMO1, NONO, NOP10, NOP2, NOP53, NOP56, NOS1AP, NOSIP, NOTCH2NLA, NOTCH3, NOTCH4, NOVA1, NPB, NPC2, NPDC1, NPEPL1,
NPEPPS, NPHP3, NPLOC4, NPM1, NPPA, NPR1, NPRL2, NPTX1, NPTX2, NPTXR, NQO2, NR2C2, NR2F1, NR3C1, NRBP2, NRCAM, NRDC, NREP, NRGN, NRIP3, NRK, NRN1, NRSN2, NRXN1, NRXN2,
NRXN3, NSA2, NSF, NSFL1C, NSG2, NSMF, NSRP1, NT5C, NT5C1B, NT5C2, NT5C3B, NTAN1, NTRK2, NTRK3, NUAK1, NUBP2, NUBPL, NUCB1, NUCB2, NUCKS1, NUCLEOLIN, NUDCD1, NUDT1, NUDT12, NUDT3,
NUDT4, NUF2, NUMBL, NUP210L, NUP43, NUP50, NUP93, NUPR1, NUTF2, NUTM2F, NXF1, NXN, NXPE1, NXPH3, NXPH4, NYAP2, OAS3, OAT, OAZ1, OAZ2, OCA2, OCIAD1, OCSTAMP, OFD1, OGA,
OGDHL, OGFR, OGT, OLA1, OLFM1, OLIG2, OMG, ONECUT2, OPALIN, OPCML, OPTN, OR10G7, OR52K1, OR5T3, ORAI3, OS9, OSBP, OSBPL1A, OSBPL8, OTUB1, OTUD4, OTUD6B, OVOL3, OXA1L, OXCT1,
OXR1, P2RX2, P2RY6, P4HB, P4HTM, PA2G4, PAAF1, PABPC4, PABPN1, PACS1, PACSIN1, PACSIN2, PADI1, PADI2, PAFAH1B1, PAGE3, PAIP2B, PAK1IP1, PAK3, PAK4, PALM, PALM2AKAP2, PAM, PAM16, PAN3,
PANK2, PAPSS1, PAQR4, PAQR6, PARK7, PARL, PARP1, PARP10, PARP2, PARP4, PARP8, PATJ, PAXBP1, PBX1, PBX2, PBXIP1, PCBP1, PCBP2, PCBP4, PCDH10, PCDH11X, PCDH12, PCDH17, PCDH9, PCDHAC2,
PCDHGC4, PCF11, PCGF3, PCLO, PCM1, PCMT1, PCNA, PCNP, PCP4, PCSK1, PCSK1N, PCSK2, PDAP1, PDCD10, PDCD4, PDCD5, PDCD6, PDCD6IP, PDCL2, PDCL3, PDE12, PDE2A, PDE4B, PDE8A, PDE8B,
PDGFC, PDGFRA, PDHA1, PDHB, PDHX, PDIA3, PDIA4, PDIA5, PDIA6, PDP1, PDS5A, PDXDC1, PDXK, PDZD2, PDZD4, PDZD9, PEA15, PEBP1, PEF1, PEG10, PEG3, PELP1, PEPD, PER1, PER2,
PER3, PEX5, PFDN2, PFDN4, PFDN5, PFDN6, PFKFB3, PFKFB4, PFKL, PFKM, PFKP, PFN1, PFN2, PGAM1, PGAM4, PGAP2, PGAP4, PGBD2, PGBD5, PGK1, PGLS, PGM1, PGM2, PGM2L1, PGRMC1,
PGRMC2, PHACTR1, PHB1, PHB2, PHF1, PHF20, PHF24, PHF3, PHF6, PHKB, PHLDB1, PHLDB2, PHLPP1, PHPT1, PHYHIP, PI4KA, PI4KB, PIANP, PIAS1, PICALM, PID1, PIGK, PIGO, PIGP, PIGR,
PIGT, PIH1D1, PIK3C2A, PIK3CB, PIK3R1, PIKFYVE, PILRB, PIM2, PIN1, PIN4, PINK1, PIP, PIP4K2A, PIP4K2B, PIP4K2C, PIP5K1C, PIPOX, PISD, PITHD1, PITPNA, PITPNB, PITPNC1, PITPNM1, PIWIL4, PJA1,
PJA2, PJVK, PKHD1L1, PKIA, PKIG, PKM, PKP4, PLA2G2C, PLA2G4C, PLAAT3, PLAAT4, PLAUR, PLCB1, PLCD1, PLCD3, PLCXD1, PLD2, PLD3, PLD5, PLEC, PLEK2, PLEKHA1, PLEKHA7, PLEKHB1, PLEKHB2,
PLEKHG5, PLEKHG6, PLEKHH2, PLEKHJ1, PLEKHM2, PLEKHO2, PLIN3, PLK2, PLLP, PLOD1, PLOD3, PLP1, PLP2, PLPBP, PLPP1, PLPP3, PLPP7, PLPPR2, PLPPR4, PLS3, PLTP, PLXNA1, PLXNA2, PMP2, PMP22,
PMPCA, PMPCB, PMS2, PNISR, PNKD, PNKP, PNMA1, PNMA2, PNMA8A, PNN, PNPLA6, PNPO, PNPT1, PNRC1, PNRC2, POC1B, POFUT3, POGK, POGZ, POLB, POLD1, POLDIP3, POLE3, POLG, POLL,
POLR1D, POLR2A, POLR2B, POLR2F, POLR2G, POLR2H, POLR2J, POLR2K, POLR2L, POLR3H, POLR3K, POM121, POM121C, POMGNT1, POMP, PON2, POTEF, POU6F1, POU6F2, PP2D1, PPA1, PPA2, PPCS, PPFIA4, PPHLN1,
PPIB, PPIG, PPIH, PPIL3, PPIL4, PPM1A, PPM1B, PPM1G, PPM1H, PPM1K, PPME1, PPP1CB, PPP1CC, PPP1R11, PPP1R13B, PPP1R14A, PPP1R16B, PPP1R1A, PPP1R1B, PPP1R26, PPP1R3B, PPP1R3C, PPP1R7, PPP2CA, PPP2CB,
PPP2R1A, PPP2R2B, PPP2R2C, PPP2R5A, PPP2R5B, PPP2R5D, PPP2R5E, PPP3CA, PPP3CB, PPP4R1, PPP4R3A, PPP4R3B, PPP6C, PPP6R1, PPP6R2, PPP6R3, PPT1, PPT2, PRADC1, PRAF2, PRAM1, PRCC, PRCP, PRDM11, PRDM15,
PRDM2, PRDM4, PRDX1, PRDX2, PRDX3, PRDX5, PRDX6, PRELID1, PREPL, PRICKLE1, PRICKLE2, PRICKLE4, PRKACA, PRKACB, PRKAG1, PRKAR1A, PRKAR1B, PRKAR2A, PRKAR2B, PRKCA, PRKCB, PRKCI, PRKCQ, PRKCSH, PRKG1,
PRMT1, PRMT5, PRMT9, PRNP, PRODH, PROSER2, PRPF19, PRPF3, PRPF38A, PRPF40A, PRPF6, PRPF8, PRPSAP1, PRPSAP2, PRR12, PRR13, PRR14, PRR4, PRR7, PRRC2B, PRRC2C, PRRT3, PRRX2, PRSS23, PRSS48,
PRSS54, PRTFDC1, PRUNE2, PRXL2B, PSAP, PSCA, PSD2, PSD3, PSD4, PSENEN, PSIP1, PSMA1, PSMA3, PSMA4, PSMA5, PSMA6, PSMA7, PSMB1, PSMB2, PSMB3, PSMB4, PSMB5, PSMB6, PSMB7, PSMC1,
PSMC2, PSMC3, PSMC4, PSMC5, PSMC6, PSMD1, PSMD10, PSMD11, PSMD12, PSMD13, PSMD14, PSMD2, PSMD3, PSMD4, PSMD6, PSMD7, PSMD8, PSMD9, PSME1, PSME2, PSMF1, PSMG1, PSMG2, PSRC1, PSTK,
PTBP2, PTCHD3, PTDSS1, PTGES3, PTGR1, PTK2, PTK2B, PTOV1, PTP4A1, PTP4A2, PTPN11, PTPN13, PTPN18, PTPN3, PTPRA, PTPRD, PTPRF, PTPRK, PTPRN, PTPRN2, PTPRU, PTPRZ1, PTRH2, PTRHD1, PTS,
PTTG1IP, PUF60, PUM1, PUM2, PURA, PUS7, PVALB, PYCR1, PYCR2, PYGB, PYGO1, PYM1, QARS, QDPR, QKI, QNG1, QRICH1, QSOX1, R3HCC1, R3HDM1, R3HDM2, R3HDM4, RAB10, RAB11A, RAB11FIP5,
RAB13, RAB14, RAB15, RAB1A, RAB1B, RAB23, RAB26, RAB27A, RAB2A, RAB2B, RAB31, RAB35, RAB3A, RAB3GAP1, RAB3GAP2, RAB3IL1, RAB40B, RAB4A, RAB4BP, RAB5A, RAB5C, RAB6A, RAB6B, RAB6C, RAB7A,
RAB8A, RABAC1, RABEPK, RABGAP1, RABGAP1L, RABL3, RABL6, RAC1, RACK1, RAD21, RAD23A, RAD23B, RAD52, RAD54L, RAD9A, RAF1, RALB, RALBP1, RALGDS, RALY, RALYL, RAMP1, RAN, RANBP1, RANBP6,
RANBP9, RANGAP1, RAP1A, RAP1B, RAP1GAP, RAP1GAP2, RAP1GDS1, RAP2A, RAPGEF2, RAPGEF3, RAPGEF5, RARRES2, RARS2, RASA1, RASA4B, RASAL3, RASEF, RASGRP1, RASGRP2, RASL10A, RASSF2, RB1CC1, RBBP6, RBBP7, RBBP8NL,
RBFOX1, RBFOX2, RBIS, RBL2, RBM10, RBM14, RBM17, RBM22, RBM23, RBM25, RBM26, RBM34, RBM38, RBM39, RBM42, RBM5, RBM6, RBM7, RBM8A, RBMS1, RBMS3, RBMX2, RBMXL3, RBP1, RBPJ,
RCAN1, RCAN2, RCBTB1, RCC1L, RCHY1, RCN1, RCN2, RCOR2, RCSD1, RDH11, RDX, REC114, REEP1, REEP2, REEP3, REEP5, REG3G, RELN, REM1, REPIN1, RERE, RERG, RETREG1, RETREG2, RETREG3,
RETSAT, REV1, REX1BD, REXO2, RFK, RFPL1, RFTN1, RFTN2, RFX5, RGCC, RGL1, RGS16, RGS18, RGS2, RGS22, RGS3, RGS4, RGS5, RGS6, RGS7, RHBDD2, RHBDD3, RHCE, RHD, RHEB,
RHNO1, RHOA, RHOB, RHOC, RHOQ, RHOT1, RIBC1, RICTOR, RIDA, RIGI, RIMBP2, RIMS1, RIMS2, RIMS3, RIN1, RING1, RIOX2, RIPOR1, RIPOR3, RMDN3, RMND5A, RNASE1, RNASEK-C17orf49, RNF10, RNF103,
RNF11, RNF114, RNF115, RNF122, RNF126, RNF13, RNF130, RNF135, RNF144A, RNF167, RNF187, RNF31, RNF4, RNF44, RNF5, RNF7, RNFT2, RNH1, RNMT, RNPEPL1, RNPS1, RO60, ROCK1, ROGDI, ROMO1,
RPA3, RPAIN, RPF2, RPGR, RPH3A, RPL10, RPL10A, RPL11, RPL14, RPL15, RPL17-C18orf32, RPL18, RPL18A, RPL19, RPL21, RPL22, RPL23, RPL24, RPL26L1, RPL27, RPL27A, RPL28, RPL30, RPL32, RPL34,
RPL35, RPL35A, RPL36A, RPL36AL, RPL37, RPL37A, RPL38, RPL39, RPL4, RPL41, RPL5, RPL6, RPL8, RPL9, RPLP0, RPLP1, RPLP2, RPN1, RPP30, RPRD2, RPS10, RPS11, RPS13, RPS14, RPS15,
RPS15A, RPS16, RPS17, RPS18, RPS19, RPS19BP1, RPS20, RPS21, RPS23, RPS24, RPS25, RPS26, RPS27A, RPS27L, RPS28, RPS29, RPS3, RPS3A, RPS4X, RPS4Y1, RPS5, RPS6, RPS6KA1, RPS6KA2, RPS7,
RPS8, RPS9, RPUSD3, RRAGA, RRAGC, RRBP1, RRP1, RRS1, RSAD1, RSF1, RSL1D1, RSL24D1, RSPH1, RSPH10B, RSPH10B2, RSPH4A, RSPH6A, RSPO2, RSRC2, RSRP1, RTBDN, RTCB, RTF1, RTKN, RTL6,
RTN1, RTN3, RTN4, RTRAF, RUFY1, RUFY3, RUNDC3A, RUSC1, RUSC2, RUVBL1, RWDD1, RXRA, RXRB, RYBP, S100A1, S100A10, S100A13, S100A4, S100A5, S100B, SAA1, SACK1A, SACK1B, SACM1L, SACS,
SAE1, SAFB, SAFB2, SALL2, SAMD10, SAMD11, SAMD14, SAMD9, SAMM50, SANBR, SAP18, SAPCD1, SAR1A, SARAF, SARNP, SARS1, SART1, SART3, SASH1, SASH3, SAT1, SATB1, SATB2, SATL1, SBF2,
SBNO1, SBNO2, SC5D, SCAF1, SCAF11, SCAMP2, SCAMP3, SCAMP5, SCAND3, SCAP, SCD, SCD5, SCFD1, SCG2, SCG3, SCG5, SCGB1C1, SCLT1, SCN10A, SCN1A, SCN1B, SCN2A, SCN3B, SCNM1, SCNN1A,
SCO2, SCOC, SCP2, SCPEP1, SCRG1, SCRN1, SCRN3, SCYL2, SDC3, SDC4, SDCBP, SDF4, SDHAF1, SDHAF4, SDHB, SDHC, SDHD, SDR39U1, SEC11A, SEC11C, SEC13, SEC14L1, SEC14L5, SEC16A, SEC16B,
SEC24A, SEC24C, SEC31A, SEC61B, SEC61G, SEC62, SEC63, SECISBP2, SECISBP2L, SEH1L, SEL1L, SELENOF, SELENOK, SELENOT, SELENOW, SEMA3F, SEMA3G, SEMA4A, SEMA4B, SEMA4C, SEMA4D, SEMA6A, SEPTIN11, SEPTIN2, SEPTIN4,
SEPTIN5, SEPTIN7, SEPTIN8, SEPTIN9, SERBP1, SERF1A, SERF1B, SERGEF, SERHL2, SERINC1, SERINC3, SERP1, SERP2, SERPINB12, SERPINB6, SERPINE2, SERPINF1, SERPING1, SERPINI1, SERTAD1, SESN1, SET, SETD1B, SETD2, SETD3,
SETD5, SETD9, SETDB1, SF1, SF3A1, SF3A3, SF3B1, SF3B2, SF3B3, SF3B5, SF3B6, SFPQ, SFSWAP, SFT2D1, SFXN3, SFXN5, SGCE, SGIP1, SGK1, SGSM2, SGSM3, SH2B2, SH2B3, SH3BGRL, SH3BGRL2,
SH3BGRL3, SH3BP5, SH3GL1, SH3GL2, SH3GL3, SH3GLB1, SH3KBP1, SH3RF2, SH3YL1, SHANK2, SHANK3, SHARPIN, SHFL, SHISA3, SHISA4, SHISA5, SHISAL1, SHKBP1, SHMT2, SHOC2, SHTN1, SIGLEC15, SIK3, SINHCAF, SIPA1L1,
SIPA1L2, SIRPA, SIRT2, SIRT3, SKA2, SKIC8, SKP1, SLAMF7, SLBP, SLC10A1, SLC10A7, SLC11A2, SLC12A5, SLC12A7, SLC15A4, SLC17A6, SLC17A7, SLC17A8, SLC18A2, SLC1A3, SLC1A4, SLC1A5, SLC20A1, SLC22A1, SLC22A14,
SLC22A17, SLC22A9, SLC24A3, SLC24A4, SLC25A14, SLC25A18, SLC25A20, SLC25A22, SLC25A3, SLC25A36, SLC25A4, SLC25A44, SLC25A47, SLC25A5, SLC25A51, SLC25A6, SLC26A10P, SLC26A7, SLC26A9, SLC28A1, SLC29A3, SLC2A1, SLC2A3, SLC30A8, SLC30A9,
SLC35A2, SLC35B1, SLC35E2A, SLC35E2B, SLC37A3, SLC38A1, SLC38A10, SLC38A11, SLC38A2, SLC39A1, SLC39A11, SLC39A13, SLC39A4, SLC39A6, SLC3A2, SLC40A1, SLC43A3, SLC44A3, SLC48A1, SLC49A4, SLC4A1, SLC4A1AP, SLC4A4, SLC50A1, SLC5A12,
SLC66A2, SLC66A3, SLC6A1, SLC6A17, SLC6A8, SLC71A2, SLC7A1, SLC7A5, SLC7A8, SLC8A2, SLC8B1, SLC9A6, SLC9A7, SLCO3A1, SLCO4C1, SLCO6A1, SLF1, SLF2, SLIRP, SLIT2, SLITRK5, SLPI, SLTM, SMAP2, SMARCA2,
SMARCA4, SMARCA5, SMARCC2, SMARCD1, SMARCE1, SMDT1, SMG5, SMIM29, SMIM43, SMN1, SMOX, SMPD4, SMS, SMTNL2, SMYD2, SNAP25, SNAP91, SNAPC5, SNAPIN, SNCA, SNCB, SND1, SNF8, SNHG32, SNN,
SNPH, SNRK, SNRNP200, SNRNP25, SNRNP27, SNRNP48, SNRNP70, SNRPA, SNRPA1, SNRPB, SNRPB2, SNRPC, SNRPD1, SNRPD2, SNRPD3, SNRPF, SNRPG, SNTA1, SNU13, SNUPN, SNW1, SNX1, SNX10, SNX17, SNX19,
SNX22, SNX25, SNX27, SNX32, SNX5, SOBP, SOCS3, SOD1, SOD2, SON, SORBS1, SORBS3, SORL1, SOX10, SOX13, SOX9, SP8, SPAG16, SPAG17, SPAG7, SPAG8, SPAG9, SPANXD, SPARC, SPARCL1,
SPATA16, SPATA18, SPATA20, SPATA2L, SPATA31G1, SPATA9, SPATS2L, SPCS1, SPCS2, SPDYA, SPEN, SPG11, SPG21, SPG7, SPHAR, SPIN1, SPINK4, SPINT2, SPMIP4, SPMIP5, SPNS1, SPOCK1, SPOCK2, SPON2, SPOP,
SPP1, SPPL2A, SPRED1, SPRY1, SPRY2, SPRYD3, SPTAN1, SPTBN1, SPTBN4, SPTLC3, SQSTM1, SRCAP, SREBF2, SRFBP1, SRGN, SRI, SRL, SRM, SRP14, SRP19, SRP68, SRP72, SRP9, SRPK2, SRPK3,
SRPRA, SRRD, SRRM1, SRRM2, SRRT, SRSF1, SRSF11, SRSF2, SRSF3, SRSF4, SRSF5, SRSF6, SRSF9, SS18L1, SS18L2, SSB, SSBP1, SSBP2, SSH1, SSR1, SSR2, SSR4, SSRP1, SST, SSU72,
ST13, ST14, ST18, ST3GAL4, ST3GAL5, ST6GAL1, ST8SIA6, STAB2, STAG2, STAMBP, STAP2, STARD3NL, STARD7, STAT3, STAT5B, STAU1, STEAP3, STEEP1, STIP1, STK26, STK32B, STK39, STK40, STMN1, STMN2,
STMN4, STOM, STOML1, STOX1, STRA13, STRAP, STUM, STX10, STX12, STX18, STX19, STX1A, STX8, STXBP1, STXBP3, SUB1, SUCLA2, SUCLG1, SUCO, SUDS3, SUGCT, SUGP2, SUGT1, SULT1C3, SULT4A1,
SUMF2, SUMO1, SUMO3, SUMO4, SUN1, SUN2, SUPT16H, SUPT5H, SUPV3L1, SURF1, SUSD6, SUZ12, SV2A, SV2B, SV2C, SYBU, SYCN, SYCP3, SYF2, SYN1, SYNE1, SYNE2, SYNGR1, SYNGR3, SYNJ1,
SYNJ2, SYNPO, SYP, SYPL1, SYT1, SYT11, SYT13, SYT14, SYT4, SYVN1, SZRD1, TAB2, TACC1, TACC2, TADA3, TAF11, TAF15, TAF1D, TAF6, TAF7, TAF9, TAFA4, TAGLN, TAGLN3, TALDO1,
TAMALIN, TANK, TAOK1, TAOK3, TAPBP, TAPT1, TARBP1, TARS1, TARS2, TARS3, TASOR, TATDN1, TATDN2, TAX1BP1, TBC1D10A, TBC1D14, TBC1D16, TBC1D17, TBC1D2, TBC1D22B, TBC1D4, TBC1D5, TBC1D8, TBC1D8B, TBC1D9B,
TBCA, TBCB, TBK1, TBKBP1, TBL1XR1, TBL2, TBPL1, TBX21, TCAF1, TCEA1, TCEA2, TCEAL1, TCEAL2, TCEAL3, TCEAL4, TCEAL5, TCEAL7, TCEAL9, TCEANC2, TCF20, TCF25, TCF3, TCF4, TCF7L1, TCF7L2,
TCFL5, TCOF1, TCP1, TCTN3, TDRD9, TECPR1, TECR, TECRL, TEDC1, TENT4A, TEPSIN, TERF1, TERF2, TERF2IP, TERT, TESK1, TESPA1, TET2, TET3, TEX2, TEX261, TEX35, TF, TFAP4, TFDP2,
TFE3, TFEB, TFF1, TFPT, TFRC, TGFBR2, TGM7, TGOLN2, THAP11, THAP4, THOC2, THOC7, THRA, THY1, TIAL1, TIAM1, TICAM2, TIGD4, TIGD5, TIGD7, TIMM13, TIMM17A, TIMM17B, TIMM21, TIMM22,
TIMM23B, TIMM8B, TIMM9, TIMMDC1, TIMP2, TIMP3, TINF2, TIPE3, TIRAP, TJP1, TK2, TKT, TLCD3B, TLE1, TLE2, TLE4, TLE5, TLK1, TLK2, TLN1, TLN2, TM2D3, TM6SF2, TM9SF2, TM9SF3,
TM9SF4, TMA7, TMBIM6, TMC6, TMCC1, TMCC2, TMED1, TMED10, TMED2, TMED9, TMEM109, TMEM115, TMEM117, TMEM126B, TMEM128, TMEM130, TMEM147, TMEM14A, TMEM14B, TMEM150A, TMEM151B, TMEM160, TMEM163, TMEM165, TMEM176A,
TMEM178A, TMEM18, TMEM183A, TMEM184B, TMEM184C, TMEM196, TMEM203, TMEM214, TMEM222, TMEM230, TMEM243, TMEM25, TMEM254, TMEM258, TMEM263, TMEM43, TMEM44, TMEM47, TMEM50B, TMEM53, TMEM54, TMEM59, TMEM59L, TMEM63B, TMEM68,
TMEM70, TMEM87A, TMEM92, TMEM97, TMEM9B, TMF1, TMIE, TMPRSS11A, TMPRSS15, TMSB10, TMSB4X, TMSB4Y, TMT1A, TMTC1, TMTC3, TMUB1, TMUB2, TMX2, TMX3, TMX4, TNFRSF10B, TNFRSF12A, TNFRSF13B, TNFRSF21, TNFSF12,
TNK2, TNKS, TNKS2, TNNT2, TNPO1, TNPO2, TNPO3, TNRC6A, TNRC6B, TNS1, TNS2, TNS3, TOLLIP, TOMM20, TOMM34, TOMM40, TOMM7, TOMM70, TOP1, TOP2B, TOR1AIP2, TP53BP2, TP53I11, TPD52, TPD52L1,
TPD52L2, TPI1, TPM4, TPMT, TPP1, TPPP, TPR, TPRKB, TPRN, TPT1, TRA2B, TRAF4, TRAK1, TRAK2, TRAM1, TRAPPC12, TRAPPC14, TRAPPC2, TRAPPC2L, TRAPPC3, TRAPPC4, TRAPPC8, TRIAP1, TRIM13, TRIM2,
TRIM28, TRIM33, TRIM37, TRIM38, TRIM44, TRIM51, TRIM63, TRIM7, TRIM8, TRIM9, TRIOBP, TRIP12, TRIP6, TRIR, TRMT61A, TRO, TRPS1, TRPT1, TRPV6, TRUB1, TSC1, TSC2, TSC22D1, TSC22D3, TSC22D4,
TSEN15, TSG101, TSGA10, TSHZ2, TSLIG3A, TSN, TSNAX, TSPAN13, TSPAN3, TSPAN5, TSPAN7, TSPOAP1, TSPYL1, TSPYL2, TSPYL4, TSPYL5, TSR3, TSSK3, TTBK1, TTC1, TTC14, TTC19, TTC23, TTC3, TTI1,
TTLL7, TTN, TTYH1, TTYH2, TUB, TUBA1A, TUBA4A, TUBB, TUBB4A, TUBB6, TUBG1, TUBG2, TUFM, TULP4, TUSC2, TUT1, TWF2, TXN, TXN2, TXNDC11, TXNDC17, TXNIP, TXNL1, TXNL4A, TXNRD1,
TXNRD2, TYK2, TYRO3, TYROBP, TYW5, U2AF1, U2AF2, UBA1, UBA2, UBA52, UBA6, UBAC1, UBAP1, UBAP2, UBAP2L, UBB, UBC, UBE2A, UBE2B, UBE2C, UBE2D2, UBE2D3, UBE2E1, UBE2E2, UBE2E3,
UBE2F, UBE2G1, UBE2I, UBE2L3, UBE2L6, UBE2M, UBE2N, UBE2O, UBE2Q1, UBE2Q2, UBE2S, UBE2V1, UBE2V2, UBE2Z, UBE3A, UBE3D, UBE4A, UBE4B, UBL3, UBL4A, UBL5, UBN1, UBQLN1, UBQLN2, UBR1,
UBR3, UBTF, UBXN11, UBXN2B, UBXN4, UBXN6, UCHL1, UCMA, UCP2, UFC1, UFD1, UFM1, UFSP2, UGGT2, UGP2, UHMK1, ULK4, UNC119, UNC13A, UNC13C, UNC45A, UNC50, UNC80, UNG, UPF3A,
UPK3B, UQCR10, UQCR11, UQCRB, UQCRC1, UQCRC2, UQCRFS1, UQCRH, UQCRQ, URGCP, URM1, UROD, UROS, USB1, USE1, USO1, USP11, USP14, USP22, USP33, USP34, USP4, USP43, USP47, USP48,
USP5, USP7, USP9X, USPL1, UTP14A, UTP14C, UTP23, UTP6, UXS1, VAMP1, VAMP2, VAMP3, VAMP4, VAPB, VBP1, VCP, VCY1B, VDAC1, VDAC2, VDAC3, VEZF1, VGF, VGLL4, VIM, VIRMA,
VKORC1, VOPP1, VPS16, VPS26A, VPS26B, VPS28, VPS36, VPS37C, VPS39, VPS4A, VPS51, VPS52, VPS72, VSNL1, VTI1A, VTI1B, VWA1, WAC, WARS1, WASF1, WASF2, WASF3, WASHC2A, WASHC3, WBP11,
WBP2, WDR1, WDR13, WDR17, WDR41, WDR45, WDR45B, WDR47, WDR55, WDR6, WDR7, WDR73, WDR77, WDR82, WDR83, WDR83OS, WIF1, WIPF1, WIPF2, WIPI2, WIZ, WLS, WNK1, WNK2, WNK4,
WNT10B, WNT3A, WSB1, WSB2, WTAP, WWC1, WWP1, XAGE2, XAGE5, XBP1, XKR8, XPC, XPNPEP1, XPNPEP3, XPO1, XPO5, XPO6, XPO7, XPOT, XRCC1, XRCC5, XRCC6, YARS1, YBX1, YBX3,
YDJC, YEATS2, YEATS4, YIPF1, YIPF2, YIPF3, YIPF6, YJU2B, YLPM1, YME1L1, YPEL1, YPEL5, YS003, YTHDC1, YTHDF1, YTHDF2, YWHAB, YWHAE, YWHAH, YWHAQ, YWHAZ, YY1, YY1AP1, ZBED1, ZBED10P,
ZBED5, ZBTB16, ZBTB18, ZBTB20, ZBTB22, ZBTB38, ZBTB4, ZBTB44, ZBTB9, ZC2HC1A, ZC3H11A, ZC3H15, ZC3H4, ZC3H6, ZC3H7A, ZC3H7B, ZCCHC24, ZCCHC9, ZCRB1, ZDBF2, ZDHHC11, ZDHHC17, ZDHHC19, ZDHHC5, ZDHHC6,
ZDHHC7, ZDHHC8, ZEB2, ZFAND2B, ZFAND3, ZFAND4, ZFAND5, ZFAND6, ZFC3H1, ZFP36, ZFP36L2, ZFP57, ZFP69, ZFR, ZFYVE16, ZGRF1, ZIC1, ZIC2, ZIM3, ZMAT2, ZMIZ1, ZMIZ2, ZMPSTE24, ZMYM2, ZMYM3,
ZMYND11, ZMYND8, ZNF146, ZNF148, ZNF181, ZNF189, ZNF207, ZNF212, ZNF230, ZNF236, ZNF24, ZNF28, ZNF284, ZNF30, ZNF300, ZNF302, ZNF32, ZNF326, ZNF331, ZNF354C, ZNF365, ZNF384, ZNF385A, ZNF385B, ZNF410,
ZNF419, ZNF428, ZNF444, ZNF462, ZNF485, ZNF503, ZNF511, ZNF512B, ZNF521, ZNF526, ZNF532, ZNF546, ZNF547, ZNF554, ZNF562, ZNF563, ZNF565, ZNF574, ZNF579, ZNF581, ZNF594, ZNF595, ZNF605, ZNF607, ZNF609,
ZNF624, ZNF629, ZNF641, ZNF646, ZNF669, ZNF670, ZNF678, ZNF680, ZNF687, ZNF692, ZNF7, ZNF704, ZNF706, ZNF721, ZNF75A, ZNF75D, ZNF76, ZNF768, ZNF786, ZNF791, ZNF813, ZNF816, ZNF823, ZNF83, ZNF91,
ZNG1F, ZNHIT1, ZNHIT3, ZNRF2, ZNRF4, ZRANB1, ZRANB2, ZSCAN18, ZSCAN22, ZSCAN29, ZSWIM5, ZSWIM8, ZUP1, ZYX

Gene list: Cingulate_cortex
